Phenotype: sensillum morphology variant
Species: Caenorhabditis elegans
Database: WormBase phenotype annotations
Description: Animals exhibit variations in the quantity, structure or organization of the components of the sense organs comprised of ciliated sensory nerve endings enveloped by sheath and/or socket cells, from that observed in control animals.
Identifier: WBPhenotype:0000299
Parent terms: is a nervous system morphology variant; is a organ phenotype
Child terms with annotated genes: male ray morphology variant (109); ciliated neuron morphology variant (58); amphid phasmid sensillum morphology variant (124); sensillum accessory cell morphology variant (8); cephalic sensillum morphology variant (12); labial sensillum morphology variant (7); deirid sensillum morphology variant (13); dauer sensillum variant (1)

Genes whose perturbation gives this phenotype (3):
- che-14 (SSD domain-containing protein): (allele) WB:WBVar00144429
- unc-101 (AP-1 complex subunit mu-1-I;MHD domain-containing protein): (allele) WB:WBVar00088529
- unc-6 (Netrin unc-6): (allele) WB:WBVar00145224

Further genes annotated to more specific terms (237):
F31F7.9 F43G6.4 oac-48 fig-1 ham-1 osm-5 mec-8 swsn-4 tbb-4 tcl-2 arl-13 daf-10 daf-4 kal-1 F53E2.2 Y39A1A.24 rax-6 wrm-1 nhr-25 vab-1 K04F10.2 C32A9.3 dyf-13 osta-1 ttll-11
unc-62 che-10 mab-7 mxl-2 tbx-2 osm-3 T23G4.128 lin-32 rho-1 osm-6 K07E12.10 uev-3 dyf-18 nhr-67 pop-1 bar-1 che-11 deg-1 dyf-6 mab-25 sma-2 pmk-3 hyls-1 bbs-8 ash-2
let-23 mrck-1 sys-1 ptr-10 pal-1 oxy-5 osm-1 psa-3 sqt-1 eif-2beta cil-5 dyf-9 aspm-1 egl-27 Y37E3.26 ztf-6 tlp-1 let-526 che-12 zip-10 F40G9.23 mdt-6 cdk-8 cdk-2 F56A4.2
gon-15 ift-139 tba-6 bbs-1 dyf-17 dyf-7 mir-1019 dbl-1 C32A9.2 sod-1 clec-209 K02A2.9 ceh-20 cat-6 che-1 pros-1 ceh-14 K03B8.4 zen-4 unc-44 klp-11 ceh-22 trd-1 eif-2alpha W10C8.17
ccpp-1 ifg-1 R31.2 unc-33 rax-5 sma-3 lam-1 lin-17 wdr-60 pmp-4 C33D12.11 swsn-1 C32A9.1 tba-5 kcc-3 ram-5 ift-74 bet-1 cbp-1 pbrm-1 cam-1 cdkl-1 egl-20 gon-14 mig-15
gos-28 H01G02.4 swsn-2.2 hda-1 mab-21 C18H9.13 lin-9 hsf-1 hda-10 icd-1 smp-1 ZC247.6 qid-6 C14H10.2 sop-3 unc-53 mab-31 daf-6 str-74 dlk-1 che-13 col-34 mab-5 ceh-48 chc-1
lin-11 unc-119 sql-1 ztf-31 cye-1 sma-9 sin-3 xbx-1 dyf-2 sptf-1 che-2 unc-86 odr-3 C32A9.6 kap-1 ykt-6 ZC247.2 nphp-4 lit-1 rnt-1 lin-26 mksr-2 ram-1 snfc-5 cogc-1
ten-1 C32A9.5 C04A2.16 hda-2 lin-53 ceh-30 nubp-1 che-6 ham-3 dyf-11 mapk-15 lin-35 hmg-1.2 eftu-2 sma-6 eef-2 dyf-1 dyf-5 sma-4 dyf-3 F23H11.5 dyf-4 efn-4 ned-8 lin-54
daf-19 F56A11.14 smp-2 dpy-22 adt-1 let-502 F20C5.11 rba-1 mab-20 dpy-18 C05D2.11 vab-3 che-3 moag-4 ifet-1 gon-16 plx-1 mig-10 rme-6 dpy-11 ZC247.1 tbc-6 zyg-11 col-77 dig-1
lin-37 nob-1 ram-2 rabx-5 bro-1 mab-23 tba-9 mec-1 C32A9.4 mab-17 ptp-3 apr-1
